# regulation of anaphase-promoting complex-dependent catabolic process (GO:1905784)

Organism: Homo sapiens
Source: miEAA, GO Annotations indirect mature

microRNAs (114):
- hsa-miR-6778-5p
- hsa-miR-4270
- hsa-miR-3189-3p
- hsa-miR-155-5p
- hsa-miR-20b-5p
- hsa-miR-6858-5p
- hsa-miR-4660
- hsa-miR-200c-3p
- hsa-miR-2116-3p
- hsa-miR-361-5p
- hsa-miR-6894-5p
- hsa-miR-5001-5p
- hsa-miR-524-5p
- hsa-miR-6800-5p
- hsa-miR-593-5p
- hsa-miR-16-5p
- hsa-miR-6779-3p
- hsa-miR-10b-5p
- hsa-miR-103a-3p
- hsa-miR-6754-5p
- hsa-miR-3150b-3p
- hsa-miR-4784
- hsa-miR-1322
- hsa-miR-3916
- hsa-miR-302a-3p
- hsa-miR-885-5p
- hsa-miR-4257
- hsa-miR-8071
- hsa-miR-4498
- hsa-miR-362-5p
- hsa-miR-1296-5p
- hsa-miR-302b-3p
- hsa-miR-6802-5p
- hsa-miR-638
- hsa-miR-766-5p
- hsa-miR-223-3p
- hsa-miR-7154-3p
- hsa-miR-210-3p
- hsa-miR-6859-5p
- hsa-miR-2276-3p
- hsa-miR-4290
- hsa-miR-5047
- hsa-miR-7977
- hsa-miR-296-5p
- hsa-miR-10b-3p
- hsa-miR-4713-5p
- hsa-miR-3665
- hsa-miR-1233-5p
- hsa-miR-500b-5p
- hsa-miR-2909
- hsa-miR-92a-1-5p
- hsa-miR-769-3p
- hsa-miR-657
- hsa-miR-211-3p
- hsa-miR-874-5p
- hsa-miR-124-3p
- hsa-let-7b-5p
- hsa-miR-6847-5p
- hsa-miR-6827-5p
- hsa-miR-376a-3p
- hsa-miR-22-3p
- hsa-miR-4731-5p
- hsa-miR-4492
- hsa-miR-4446-3p
- hsa-miR-6757-3p
- hsa-miR-345-3p
- hsa-miR-212-5p
- hsa-miR-4689
- hsa-miR-3125
- hsa-miR-3158-3p
- hsa-miR-660-5p
- hsa-miR-5582-5p
- hsa-miR-100-5p
- hsa-miR-1224-3p
- hsa-miR-877-5p
- hsa-miR-450b-3p
- hsa-miR-3120-3p
- hsa-miR-5186
- hsa-miR-183-5p
- hsa-miR-4772-5p
- hsa-miR-2681-5p
- hsa-miR-5088-5p
- hsa-miR-942-3p
- hsa-miR-7976
- hsa-miR-505-5p
- hsa-miR-26b-5p
- hsa-miR-23b-3p
- hsa-miR-4441
- hsa-miR-372-3p
- hsa-miR-4505
- hsa-miR-6849-3p
- hsa-miR-5189-3p
- hsa-miR-4708-3p
- hsa-miR-3686
- hsa-miR-892b
- hsa-miR-302d-3p
- hsa-miR-29a-3p
- hsa-miR-1301-3p
- hsa-miR-5591-3p
- hsa-miR-6804-5p
- hsa-miR-509-3-5p
- hsa-miR-6872-3p
- hsa-let-7e-5p
- hsa-miR-4705
- hsa-miR-5787
- hsa-miR-6856-3p
- hsa-miR-3616-3p
- hsa-miR-150-5p
- hsa-miR-765
- hsa-miR-4779
- hsa-miR-532-3p
- hsa-miR-762
- hsa-miR-622
- hsa-miR-874-3p
